# pyrimidine nucleobase metabolic process

Organism: Macaca mulatta
Source: Gene Ontology annotations
Aspect: biological process
Evidence codes: IEA electronic annotation

The chemical reactions and pathways involving pyrimidine nucleobases, 1,3-diazine, organic nitrogenous bases.

Genes annotated directly (1):
- LOC716161: involved in, IEA

Further genes annotated to more specific terms (14):
- ALDH6A1 (aldehyde dehydrogenase 6 family member A1)
- CAD (carbamoyl-phosphate synthetase 2, aspartate transcarbamylase, and dihydroorotase)
- CMPK1 (cytidine/uridine monophosphate kinase 1)
- CPS1 (carbamoyl-phosphate synthase 1)
- CTPS1 (CTP synthase 1)
- CTPS2 (CTP synthase 2)
- DHODH (dihydroorotate dehydrogenase (quinone))
- DPYD (dihydropyrimidine dehydrogenase)
- DPYS (dihydropyrimidinase)
- HP (haptoglobin)
- MTOR (mechanistic target of rapamycin kinase)
- SHMT1 (serine hydroxymethyltransferase 1)
- TYMS (thymidylate synthetase)
- UMPS (uridine monophosphate synthetase)

Identifier: GO:0006206
Synonyms: pyrimidine base metabolic process; pyrimidine base metabolism
Parent terms: is a nucleobase metabolic process; is a pyrimidine-containing compound metabolic process
Child terms with annotated genes: pyrimidine nucleobase catabolic process (3); pyrimidine nucleobase biosynthetic process (11); thymine metabolic process (2); uracil metabolic process (2)
